Organism: Homo sapiens
Source: ChEA3 tissue library, osteoblast
Content: genes co-expressed with the factor in samples of this tissue

Co-expressed genes (300):
NNAT, ACTA1, NES, CHRNA1, F13A1, ACTC1, ACTB, CT45A10, FNDC5, ELAVL2, MMP9, ASB5, CDH15, ALPK3, IRS4, SHD, MYF5, AC006548.26, AC073464.11, AP000362.1, CASP1P1, CH17-60O17.1, CH17-60O17.4, CTD-2272G21.1, CTD-2526L21.2,
CTD-2587H24.4, CTD-2651B20.2, CYP4F32P, DUX4L10, DUX4L11, DUX4L14, DUX4L15, ENSAP3, FAM8A3P, FGFR1OP2P1, GKN3P, HBZ, HMGB1P29, IGHV3-79, IGLV3-29, IGLV7-46, KRTAP8-2P, MAGEB2, MGAT2P1, MRPL50P1, MTCO2P4, MYCLP2, NCOR1P3, OR8S21P, PPP1R26P3,
PPP1R2P5, RP1-66C13.4, RP11-1149M3.2, RP11-130N24.2, RP11-16F15.4, RP11-179A10.3, RP11-197B12.1, RP11-294C11.11, RP11-300I6.5, RP11-366M4.14, RP11-408E5.4, RP11-432M8.19, RP11-544M22.3, RP11-636N17.1, RP11-983G14.2, RP4-607J2.1, RPP40P2, SSR1P2, TRBV12-2, TRIM43CP, TRIM51BP, UGT1A5, UNCX, USP17L12, USP17L21,
VDAC1P12, VN1R91P, GAGE12C, GAGE12D, IGHV3-42, LA16C-349E11.1, RP11-294C11.3, RPL7P3, RP6-24A23.6, RAPSN, MYOD1, FXYD6, MYL1, VGLL2, GATA5, WNT3A, GZMB, OR10R3P, L1CAM, DUSP9, KCNH2, WT1, CHRND, POU4F1, PAX7,
MEPE, RP1-302G2.5, GPR179, MYOG, RP11-320N7.1, NCAPGP2, TNNC1, C6orf15, TNNI1, AC006022.4, AF238380.8, FAM166AP1, FGF4, FIGLA, IL6RP1, MS4A13, OR7E83P, RP11-230C9.1, RP5-1100H13.3, RP5-831C21.1, SPIC, TRIM49D1, YY1P1, TAC3, EPHA7,
MYMK, BECN2, MYH7, LBX1, VASH2, XAGE1A, MYL2, UTF1, CBFA2T3, OR2W3, SOX8, TMEM108, SFRP5, UTS2R, NPY5R, SGCA, MSTN, HOXB8, NKX2-1, PAGE2, BPIFA1, KLK8, CIR1P2, KLHL41, FITM1,
MYL11, HOXB6, MYBPC1, PRRT4, MEGF10, NOP56P2, SMYD1, ADGRA1, CHRNA4, MAGEB6, KCNQ2, LHX1, CDX2, MNX1, BEND4, SAGE1, GABRA3, AVPR2, NGFR, MYO18B, HOXB5, ILF3, PRAME, HAND1, CAMKV,
LHX6, CBX2, CKM, NRAP, NKX2-4, MAGEA4, TCF15, NKAIN4, RP11-775A1.2, FOXD3, TNNT2, RP11-723C11.2, XIRP2, DUSP13B, SBK2, HMX1, HOXB9, CAV3, IGFBPL1, SOX21, LZTS1, GALNT13, MB, DUX4L13, GH2,
IGHVII-65-1, MYF6, FLT4, HS3ST5, SP9, HOOK1, TNFRSF13C, ARPP21, LAD1, LTK, PRR35, LIN28B, KLHL40, MYBPH, AMH, NKX1-2, HOXB3, JPH1, MYO3A, OLIG2, GATA4, MYCL, MAPK15, RP11-415I12.2, ARHGAP4,
MAGEA2, BSN, MAGEA1, RRP1B, PITX3, PAGE5, PRF1, GATM, EN2, HJV, CHRNG, GPC2, TBX20, MATK, TRGV2, KCNQ4, MYB, MPO, ELMOD1, FAM163B, HBB, C19orf33, NKX3-2, MGAT5B, AC079987.2,
RP13-26D14.2, SMPX, GATA3, TRIM58, RBFOX1, SLAIN1, GOLGA7B, DLL1, CA2, SFTA3, TP73, PRDM13, RASGRF1, SLF2, LMNB1, CRACD, RP1-85D24.1, TRIM55, LYPD6, MUSK, FGFR4, MEIOB, XIRP1, GABRQ, SLC35F1,
NUCKS1, COX6A2, NCAM1, WSCD1, RP11-551L14.8, TESC, CDK5R1, POLE, CLCN5, NPY, TNNT3, BMP7, TMEM229A, RTN4R, COL2A1, IGKV1OR-2, RBM24, NUP210P1, RP11-169D4.4, RPL23AP28, CBX5, EZH2, CRPP1, RP11-641A6.8, GNAZ

Transcription factor: HEY1 (hes related family bHLH transcription factor with YRPW motif 1)
